IRS-mediated signalling
Homo sapiens, Harmonizome dataset Reactome Pathways 2014

Link: http://www.reactome.org/PathwayBrowser/#/R-HSA-112399
Set type: pathway

Genes (85):
- MAPK3 (mitogen-activated protein kinase 3)
- STK11 (serine/threonine kinase 11)
- KLB (klotho beta)
- EIF4E (eukaryotic translation initiation factor 4E)
- FGF19 (fibroblast growth factor 19)
- FGF18 (fibroblast growth factor 18)
- FGFR4 (fibroblast growth factor receptor 4)
- FGF2 (fibroblast growth factor 2)
- MLST8 (MTOR associated protein MLST8)
- FGF4 (fibroblast growth factor 4)
- TRIB3 (tribbles pseudokinase 3)
- PIK3R2 (phosphoinositide-3-kinase regulatory subunit 2)
- PRKAB2 (protein kinase AMP-activated non-catalytic subunit beta 2)
- PRKAB1 (protein kinase AMP-activated non-catalytic subunit beta 1)
- MAP2K1 (mitogen-activated protein kinase kinase 1)
- IL6ST (interleukin 6 cytokine family signal transducer)
- PTPN11 (protein tyrosine phosphatase non-receptor type 11)
- RHEB (Ras homolog, mTORC1 binding)
- DOK1 (docking protein 1)
- IRS1 (insulin receptor substrate 1)
- FGF22 (fibroblast growth factor 22)
- PDPK1 (3-phosphoinositide dependent protein kinase 1)
- FGF8 (fibroblast growth factor 8)
- TSC2 (TSC complex subunit 2)
- JAK2 (Janus kinase 2)
- FGF16 (fibroblast growth factor 16)
- FGF6 (fibroblast growth factor 6)
- PRKAG1 (protein kinase AMP-activated non-catalytic subunit gamma 1)
- PDE3B (phosphodiesterase 3B)
- FGFR2 (fibroblast growth factor receptor 2)
- FGF20 (fibroblast growth factor 20)
- PRKAG3 (protein kinase AMP-activated non-catalytic subunit gamma 3)
- FGFR3 (fibroblast growth factor receptor 3)
- JAK1 (Janus kinase 1)
- FGF7 (fibroblast growth factor 7)
- PRKAA1 (protein kinase AMP-activated catalytic subunit alpha 1)
- MTOR (mechanistic target of rapamycin kinase)
- FGF17 (fibroblast growth factor 17)
- HRAS (HRas proto-oncogene, GTPase)
- STRADA (STE20 related adaptor alpha)
- MAP2K2 (mitogen-activated protein kinase kinase 2)
- TYK2 (tyrosine kinase 2)
- FGF1 (fibroblast growth factor 1)
- RPTOR (regulatory associated protein of MTOR complex 1)
- CAB39L (calcium binding protein 39 like)
- CAB39 (calcium binding protein 39)
- EEF2K (eukaryotic elongation factor 2 kinase)
- GRB2 (growth factor receptor bound protein 2)
- RPS6KB1 (ribosomal protein S6 kinase B1)
- CDK1 (cyclin dependent kinase 1)
- FRS2 (fibroblast growth factor receptor substrate 2)
- AKT2 (AKT serine/threonine kinase 2)
- YWHAB (tyrosine 3-monooxygenase/tryptophan 5-monooxygenase activation protein beta)
- RPS6 (ribosomal protein S6)
- IL6 (interleukin 6)
- EIF4EBP1 (eukaryotic translation initiation factor 4E binding protein 1)
- PIK3R4 (phosphoinositide-3-kinase regulatory subunit 4)
- FGF5 (fibroblast growth factor 5)
- RAF1 (Raf-1 proto-oncogene, serine/threonine kinase)
- PIK3C3 (phosphatidylinositol 3-kinase catalytic subunit type 3)
- FGF10 (fibroblast growth factor 10)
- PIK3CB (phosphatidylinositol-4,5-bisphosphate 3-kinase catalytic subunit beta)
- PPM1A (protein phosphatase, Mg2+/Mn2+ dependent 1A)
- MAPK1 (mitogen-activated protein kinase 1)
- TLR9 (toll like receptor 9)
- GAB1 (GRB2 associated binding protein 1)
- NRAS (NRAS proto-oncogene, GTPase)
- IL6R (interleukin 6 receptor)
- TSC1 (TSC complex subunit 1)
- FGF23 (fibroblast growth factor 23)
- FGF9 (fibroblast growth factor 9)
- FGFR1 (fibroblast growth factor receptor 1)
- KL (klotho)
- EIF4B (eukaryotic translation initiation factor 4B)
- IRS2 (insulin receptor substrate 2)
- PIK3CA (phosphatidylinositol-4,5-bisphosphate 3-kinase catalytic subunit alpha)
- EIF4G1 (eukaryotic translation initiation factor 4 gamma 1)
- SOS1 (SOS Ras/Rac guanine nucleotide exchange factor 1)
- FGF3 (fibroblast growth factor 3)
- STRADB (STE20 related adaptor beta)
- PRKAG2 (protein kinase AMP-activated non-catalytic subunit gamma 2)
- THEM4 (thioesterase superfamily member 4)
- PIK3R1 (phosphoinositide-3-kinase regulatory subunit 1)
- KRAS (KRas proto-oncogene, GTPase)
- PRKAA2 (protein kinase AMP-activated catalytic subunit alpha 2)
